GMP synthase (glutamine-hydrolyzing) activity
Schizosaccharomyces pombe, Gene Ontology annotations

Catalysis of the reaction: ATP + XMP + L-glutamine + H2O = AMP + diphosphate + GMP + L-glutamate + 2H+.

Identifier: GO:0003922
Parent terms: is a carbon-nitrogen ligase activity, with glutamine as amido-N-donor
Child terms with annotated genes: GMP synthase activity (1)
Aspect: molecular function
Evidence codes: IEA electronic annotation; IGI genetic interaction; ISS sequence or structural similarity

Genes annotated directly (2):
- ura1 (bifunctional carbamoyl-phosphate synthase/aspartate carbamoyltransferase Ura1): enables, IGI with SGD:S000003666 PMID:8590465
- gua2 (GMP synthase Gua2): enables, IEA; ISS
